# cytoplasmic side of rough endoplasmic reticulum membrane

Organism: Gallus gallus
Source: Gene Ontology annotations
Aspect: cellular component
Evidence codes: IEA electronic annotation; ISS sequence or structural similarity

The leaflet of the rough endoplasmic reticulum membrane that faces the cytoplasm, including any protein embedded in, attached to, or peripherally associated with it.

Genes annotated directly (2):
- ALG5 (ALG5 dolichyl-phosphate beta-glucosyltransferase): is active in, IEA
- RPL27 (ribosomal protein L27): located in, ISS

Identifier: GO:0098556
Parent terms: is a cytoplasmic side of endoplasmic reticulum membrane; part of rough endoplasmic reticulum membrane
